Organism: Rattus norvegicus
Source: Gene Ontology annotations
Aspect: biological process
Evidence codes: IEP expression pattern

Genes annotated directly (1):
- Reg1a (regenerating family member 1 alpha): involved in, IEP PMID:9834276

GO term: response to gastrin
Any process that results in a change in state or activity of a cell or an organism (in terms of movement, secretion, enzyme production, gene expression, etc.) as a result of a gastrin stimulus.
Identifier: GO:1990867
Parent terms: is a response to peptide hormone
Child terms with annotated genes: cellular response to gastrin (1)
